junctional membrane complex
Drosophila melanogaster, Gene Ontology annotations

Complex formed in muscle cells between the membrane of the sarcoplasmic reticulum and invaginations of the plasma membrane (T-tubules).

Identifier: GO:0030314
Parent terms: is a protein-containing complex; part of sarcoplasm
Aspect: cellular component
Evidence codes: IBA biological aspect of ancestor; IEA electronic annotation; ISS sequence or structural similarity

Genes annotated directly (1):
- jp (junctophilin): part of, IEA; ISS; IBA
